Organism: Homo sapiens
Source: Harmonizome dataset TISSUES Curated Tissue Protein Expression Evidence Scores
Set type: tissue
Association: protein-tissue associations by integrating evidence from manual literature curation
Measurement: association by literature curation

Genes (44):
AHNAK2, CES2, CHAF1A, COL28A1, CRISPLD1, CTC1, DDX21, EBAG9, EXOSC2, FBLIM1, HAUS3, HAX1, IKZF5, KRT80, LZTFL1, MICALL1, MUC21, NCOR2, NDUFAF7, OXA1L, PCGF5, PI15, PPIP5K1, PSMB5, RAB13,
RBM48, RPGRIP1L, SF3A3, SIKE1, SLBP, SLC12A8, SLC46A3, STEAP3, THEMIS2, TMEM135, TMEM63B, TMTC4, TNFRSF14, UBE3B, URGCP, UTP25, ZFYVE26, ZNF324B, ZNF664

Gene set: uterine adenocarcinoma cell
The most common form of endometrial carcinoma, containing tumor cells differentiated into glandular tissue with little or no stroma. (BRENDA Tissue and Enzyme Source Ontology, BTO_0000658)
